# hsa-miR-3918

Organism: Homo sapiens
Source: Harmonizome dataset TargetScan Predicted Conserved microRNA Targets
Set type: microRNA
Association: target gene-microRNA associations predicted using conserved miRNA seed sequences
Measurement: association by computational motif search

Genes (250):
PUF60 TMEM192 SLC41A2 SLC25A21 SBK1 SYNPO2 MKNK1 NT5C2 PLCG1 SYN1 SEMA4B ZFP82 LIMK1 SLC6A17 AGO1 CACNG3 ARSA PLEKHM1 TMPRSS5 PPFIA4 MMS19 TIFAB S1PR5 DIAPH1 ADAM11
OSGIN1 CCDC61 ACP7 GALK2 TMEM120A RAB5B RNF26 NCBP3 CDON SSH2 FAM219A PACSIN3 CEBPB NLGN2 ALPK3 CAB39 ZDHHC5 RASAL1 GIGYF2 KRI1 FAM53C ADCYAP1R1 MAFF UNC13B PXMP4
AK1 RAB4B GABRP PTMA SYT7 DYNLL2 CTC1 MOCS1 ICA1 ABHD4 FHIP2A ABI2 RORA SLC8A3 MSL1 STX1A BCAS3 MAPK8IP3 SLC4A8 RIC3 REPIN1 UST LZTR1 ZBTB20 NR1I2
BRD2 PHOX2B ENDOD1 NAGS VANGL2 E2F2 PDCD2 SPACA4 PLEKHH3 ZDHHC9 PDE1B TEAD2 DNMBP EIF4G2 LYPD3 GOLM2 CAPN5 FAM219B SMARCD1 FOXD2 ELOVL3 CIT HLF TMEM201 C1QL4
RNF44 SEPTIN3 PRR3 HOXA3 DMBX1 FAM216B SENP1 SH2D2A ZNF740 NPAS4 UBAP2L EHMT2 WWP2 SEMA3B MAZ DAB2IP YKT6 LPCAT3 EPN2 RASGEF1A ETV4 CNR1 CAMKV SCAMP5 IRF1
CLCF1 CREBZF AP3M1 GPN2 MMP11 NCOR2 ANGEL1 NRN1 MORF4L2 SLC9A1 CCDC85C SORCS3 CEBPA CDIN1 PAX4 SPAG9 NHSL3 ATP2A3 MYO1F SLC2A6 TRARG1 MOB2 VAT1 GTPBP1 GGA3
SPTB NCOA7 MPZ ZSWIM5 FOXK2 CTIF ADAMTS4 E2F7 PLXNA3 LHFPL4 CHTF8 TNFRSF25 MMP24 SRC PRM2 VMA21 VPS37D ABCG4 FBRS SLC35A4 MICOS10 ANKRD13B TPCN1 ZNF512B AKT1S1
GATC SLC60A1 ASAP3 TLCD3B SPNS2 DENND4B TRAF4 KPNA6 WDTC1 TMEM92 KMT2D VDR ANKRD52 SCN2B ASIC1 KCNH2 ARHGAP1 RARG CACNA1C TRAM2 EFNB1 TSPAN9 OLFML2A UBALD1 RAD9A
NTN1 MINK1 RGS3 ACVRL1 NKPD1 CYP26B1 LZTS1 MAPK14 GRIN1 BAZ2A FGFR1 AGPAT5 LYPLA2 ZBTB42 SH2D5 BNC2 CNTN2 KLC2 PLEKHM3 FBXO41 SDC1 SHANK3 BSN TSTD2 THRB
TNNI1 GPR173 CRHR2 DAGLA ZNRF1 CRKL VSIR MTF1 ZC3H12C POU3F1 PITPNM2 EEIG1 CELF3 SLC24A4 NOS1 IGLON5 APC2 NSD1 ARF3 NDOR1 SPRY3 FOXP4 VASH1 ZDHHC3 GRIK3

Link: http://www.targetscan.org/cgi-bin/targetscan/vert_70/targetscan.cgi?mirg=hsa-miR-3918
